# PMC3958134-tx400402j Si 004.xlsx-PS down-Unnamed 2

Organism: Homo sapiens
Source: Enrichr library Rummagene signatures
Set type: gene sets mined from supplementary tables of open-access papers
Resource: https://rummagene.com/

Labelled down (54):
- NR2F2 (nuclear receptor subfamily 2 group F member 2)
- TMEM74 (transmembrane protein 74)
- ZNF385B (zinc finger protein 385B)
- IGFBP3 (insulin like growth factor binding protein 3)
- SFRP2 (secreted frizzled related protein 2)
- SLC6A8 (solute carrier family 6 member 8)
- SMOC1 (SPARC related modular calcium binding 1)
- PRSS23 (serine protease 23)
- CNTN2 (contactin 2)
- PTX3 (pentraxin 3)
- SALL4 (spalt like transcription factor 4)
- ZPLD1 (zona pellucida like domain containing 1)
- F2RL2 (coagulation factor II thrombin receptor like 2)
- DENND1B (DENN domain containing 1B)
- STOX1 (storkhead box 1)
- WNT5B (Wnt family member 5B)
- NAV1 (neuron navigator 1)
- VCAM1 (vascular cell adhesion molecule 1)
- SALL2 (spalt like transcription factor 2)
- SOX11 (SRY-box transcription factor 11)
- TOX3 (TOX high mobility group box family member 3)
- SFRP1 (secreted frizzled related protein 1)
- SHISA2 (shisa family member 2)
- CXCR4 (C-X-C motif chemokine receptor 4)
- DLK1 (delta like non-canonical Notch ligand 1)
- DLL1 (delta like canonical Notch ligand 1)
- H2AC4 (H2A clustered histone 4)
- GLIS3 (GLIS family zinc finger 3)
- FEZF2 (FEZ family zinc finger 2)
- SOCS3 (suppressor of cytokine signaling 3)
- CCDC136 (coiled-coil domain containing 136)
- MAMDC2 (MAM domain containing 2)
- H2BC13 (H2B clustered histone 13)
- KIF13A (kinesin family member 13A)
- KCND2 (potassium voltage-gated channel subfamily D member 2)
- YPEL2 (yippee like 2)
- LIM2 (lens intrinsic membrane protein 2)
- SCUBE2 (signal peptide, CUB domain and EGF like domain containing 2)
- ECPAS (Ecm29 proteasome adaptor and scaffold)
- ATP9A (ATPase phospholipid transporting 9A)
- CA4 (carbonic anhydrase 4)
- USP49 (ubiquitin specific peptidase 49)
- ZFYVE16 (zinc finger FYVE-type containing 16)
- MFAP3L (microfibril associated protein 3 like)
- MOSMO (modulator of smoothened)
- RSPO2 (R-spondin 2)
- FZD2 (frizzled class receptor 2)
- H2AC8 (H2A clustered histone 8)
- KCNJ13 (potassium inwardly rectifying channel subfamily J member 13)
- HES5 (hes family bHLH transcription factor 5)
- ZNF503 (zinc finger protein 503)
- NRIP3 (nuclear receptor interacting protein 3)
- H2BC5 (H2B clustered histone 5)
- SALL3 (spalt like transcription factor 3)

Study: PMC3958134
